# TG(20:3(5Z,8Z,11Z)/15:0/20:3n6)

Organism: Homo sapiens
Source: Harmonizome dataset HMDB Metabolites of Enzymes
Set type: metabolite
Association: protein-metabolite associations by manual literature curation
Measurement: association by literature curation

Genes (34):
- APOA1 (apolipoprotein A1)
- APOA4 (apolipoprotein A4)
- APOA5 (apolipoprotein A5)
- APOB (apolipoprotein B)
- APOC3 (apolipoprotein C3)
- APOE (apolipoprotein E)
- CD36 (CD36 molecule (CD36 blood group))
- CEL (carboxyl ester lipase)
- CES1 (carboxylesterase 1)
- CETP (cholesteryl ester transfer protein)
- CPT1A (carnitine palmitoyltransferase 1A)
- CPT1B (carnitine palmitoyltransferase 1B)
- CPT2 (carnitine palmitoyltransferase 2)
- DGAT1 (diacylglycerol O-acyltransferase 1)
- DGAT2 (diacylglycerol O-acyltransferase 2)
- LIPA (lipase A, lysosomal acid type)
- LIPC (lipase C, hepatic type)
- LIPE (lipase E, hormone sensitive type)
- LIPF (lipase F, gastric type)
- LIPG (lipase G, endothelial type)
- LPL (lipoprotein lipase)
- MGLL (monoglyceride lipase)
- MOGAT1 (monoacylglycerol O-acyltransferase 1)
- MOGAT2 (monoacylglycerol O-acyltransferase 2)
- MOGAT3 (monoacylglycerol O-acyltransferase 3)
- MTTP (microsomal triglyceride transfer protein)
- P4HB (prolyl 4-hydroxylase subunit beta)
- PLB1 (phospholipase B1)
- PNLIP (pancreatic lipase)
- PNLIPRP1 (pancreatic lipase related protein 1)
- PNLIPRP2 (pancreatic lipase related protein 2 (gene/pseudogene))
- PNPLA3 (patatin like domain 3, 1-acylglycerol-3-phosphate O-acyltransferase)
- PNPLA4 (patatin like domain 4, phospholipase and triacylglycerol lipase)
- SLC27A1 (solute carrier family 27 member 1)

Link: http://www.hmdb.ca/metabolites/HMDB50893
